Transcription factor: FOXB2 (forkhead box B2)
Species: Homo sapiens
Database: ChEA3 tissue library, cervix
Content: genes co-expressed with the factor in samples of this tissue

Co-expressed genes (300):
AC087163.3, GAPDHP56, KRTAP10-5, OR4S2, OR8H1, PEX12P1, MTND2P15, CHMP1AP1, CNN2P7, RP11-263K19.8, LRIT1, GS1-466O4.5, KIF4CP, RP11-524L6.2, RCC2P3, RPS8P6, KLF8P1, ALKAL1, ITIH6, AC139712.2, PRDX2P2, PHB1P10, GAPDHP75, ATP5MC1P7, RP1-261G23.4,
RPL31P3, RP11-46H11.2, RP11-1J11.1, AF121897.4, RPL12P36, RP11-97O12.3, RP3-399J4.2, RP11-366M4.17, LCE5A, AC103563.4, HNRNPDLP2, NEU2, PFN1P9, GS1-257G1.1, RPL5P26, CTC-490E21.13, RP11-398J16.1, RP11-326I11.1, TRPC6P1, RP5-837M10.1, RAB11AP1, RP11-4M23.4, RP11-47G4.1, FGF21, SNRPCP1,
ST13P16, PPIAP28, RP11-451J24.1, KRT18P50, CTB-47B8.5, PCDH8, RP11-77G22.2, GAPDHP24, ABCD1P2, OR5S1P, AC098831.4, RP11-534I8.1, RP11-829H16.2, RP11-193H5.7, PCBP2P3, AL050303.11, PFN1P11, RP11-467J12.2, RP11-665C16.8, RP11-48O20.5, PPIAP15, NPAP1P6, RP11-301G21.1, AC005336.5, NDUFB4P12,
PRR13P3, MFAP1P1, RP11-438P9.2, RP11-114H7.2, RP11-552O4.2, MTND5P30, POU4F3, CRYAA, RP11-659G9.1, AC104532.2, SOST, RP3-340B19.5, CD24P2, MTCO1P18, AC002314.4, RP11-566K11.2, OR2AG2, MTND2P8, LINC00265-3P, AC087499.5, CH507-9B2.4, KRT8P19, RP11-1H15.1, HNRNPA1P22, RP11-357G3.1,
RPL5P32, IGHV3-65, TXNP1, RP11-641A6.5, IGLL1, XXBAC-BPG248L24.12, TBATA, ECEL1P1, RP11-46I1.2, MTND2P13, RTP2, TBC1D28, RPL37P1, RNASEH1P2, RHOXF1, LOC440461, RP11-534L6.3, RP11-1042B17.1, CHCHD2P8, RP1-127B20.4, CAMK2N2, OTOS, LYZL1, RP1-128M12.3, RP11-807H22.5,
RP11-740N7.4, RP11-350O14.18, OTOP2, CTD-3222D19.2, DNMT3L, H1-9P, RPL37AP1, DUSP15, YBX2P1, KBTBD13, PRAC1, TUFMP1, RP11-609L3.1, RP11-26H16.4, RPL19P18, OR52W1, BTBD6P1, ELANE, KRT18P43, RP11-361M4.1, KIF12, MRRFP1, DUXB, SGCA, REEP6,
ARMH2, SUMO2P13, KRT18P49, OR6C73P, SSMEM1, P2RY4, MRPL50P1, LRRC26, OR4K15, ALDOAP2, OR10A7, UBE2MP1, RP5-1061H20.3, SPDYC, NDUFA3P6, MTND1P15, HRCT1, CTD-2008P7.6, AC008074.5, RP11-651P23.2, MAGEB6B, CTB-162E12.1, CTD-2616J11.11, RP11-98L5.4, KRT8P43,
NCBP2L, SYCN, WNT6, AC226119.4, TLX2, RPL36AP53, ENTPD2, RP11-251G23.2, UBE2CP2, RP1-300I2.3, NRTN, RP11-249L21.4, TMEM37, ZNF580, HPD, RP11-463C8.4, U40455.1, C19orf73, OR2S1P, RPS26P2, RP11-941H19.2, CH507-9B2.2, RP4-778K6.1, FEN1P1, RNFT1P3,
URGCP-MRPS24, CTD-2126E3.5, AC255361.1, RTN2, RP11-690C23.4, SCN4A, ARMS2, CALY, OR6A2, OR7M1P, H3P44, SMARCE1P2, KCTD10P1, TLE2, RPL7AP14, AC004461.4, C19orf81, FAM8A6P, MMP28, UBALD2, CFD, RAB5CP2, TARDBPP2, AC017079.3, PTH2,
DPM3, RP1-4G17.5, APOA5, MIR1199, RPL21P24, RP11-51F16.8, RP11-348A7.1, CNN2P9, CTD-2587H24.4, GAMT, CTD-2140B24.4, OR10AC1, RP11-487I5.4, AK2P2, RP11-365F18.1, SUB1P2, RP11-889L3.4, GAPDHP41, PEBP4, BPIFB4, SMIM1, CXXC1P1, VDAC2P3, OR56B2, OR8G3,
RP11-459A10.1, AC126544.4, NRGN, CTD-2192J16.22, RP11-425L10.1, TLE5, RP11-419C19.3, DUX4L26, NRARP, OCEL1, ZNF524, CCDC92B, FITM1, MLXIPL, PALM, MAFIP, RP11-395L14.17, CTD-2587H24.1, TEX46, PLAAT2, UCP2, RPS2P35, RP11-575C1.1, RPLP1P11, P2RX6P,
FAF2P1, SMIM45, AMHR2, RP11-385M4.3, ZNF676, SUPT20HL1, PHB1P20, DNAJB1P1, CTD-2410N18.5, PGBDF, DSPP, RP11-342M3.2, C2orf78, RP11-529A4.4, FAM171A2, RP11-388B24.4, RPL23AP20, SYNGR3, JSRP1, MIMS3P, ATP5F1D, CDC42EP1, NPR1, MPG, NXPH4
